GO Biological Process Annotations 2025
Organism: Homo sapiens
Source: Harmonizome
curated annotations of genes with biological processes

CMAS, GNE, NANP, NANS (CMP-N-acetylneuraminate metabolic process)
NTMT1 (N-terminal peptidyl-proline dimethylation; The methylation of the N-terminal proline of proteins to form the derivative N,N-dimethyl-L-proline. (Gene Ontology, GO_0018016))
PRKN, RAB7A (regulation of intralumenal vesicle formation)
ADA, ADA2, MAPDA, HPRT1, PGM2 (purine ribonucleoside biosynthetic process; The chemical reactions and pathways resulting in the formation of any purine ribonucleoside, a nucleoside in which purine base is linked to a ribose (beta-D-ribofuranose) molecule. (Gene Ontology, GO_0046129))
INTU, TBX1, WDPCP (tongue morphogenesis; The process in which the anatomical structures of the tongue are generated and organized. The tongue is the movable, muscular organ on the floor of the mouth of most vertebrates, in man other mammals is the principal organ of taste, aids in the prehension of food, in swallowing, and in modifying the voice as in speech. (Gene Ontology, GO_0043587))
MINDY4, NR3C1, PCK1, PCK2 (cellular response to dexamethasone stimulus; Any process that results in a change in state or activity of a cell (in terms of movement, secretion, enzyme production, gene expression, etc.) as a result of a dexamethasone stimulus. (Gene Ontology, GO_0071549))
ATG7, CAV1, FASN, FOXO1 (cellular response to hyperoxia; Any process that results in a change in state or activity of a cell (in terms of movement, secretion, enzyme production, gene expression, etc.) as a result of a stimulus indicating increased oxygen tension. (Gene Ontology, GO_0071455))
FUZ (regulation of neural crest formation; Any process that modulates the rate, frequency, or extent of neural crest formation. Neural crest formation is the formation of the specialized region of ectoderm between the neural ectoderm (neural plate) and non-neural ectoderm. The neural crest gives rise to the neural crest cells that migrate away from this region as neural tube formation procedes. (Gene Ontology, GO_0090299))
ACVR1 (endocardial cushion cell fate commitment; The commitment of a cell to an endocardial cushion cell fate and its capacity to differentiate into an endocardial cushion cell. (Gene Ontology, GO_0061445))
APLNR, TRPC3 (positive regulation of cardiac muscle adaptation; Any process that increases the rate, extent or frequency of the process in which cardiac muscle adapts, with consequent modifications to structural and/or functional phenotypes, in response to a stimulus. Stimuli include contractile activity, loading conditions, substrate supply, and environmental factors. (Gene Ontology, GO_0010615))
SLC38A2 (response to arsenite(3-))
PROM2, UNC119 (negative regulation of caveolin-mediated endocytosis; Any process that stops, prevents or reduces the frequency, rate or extent of caveolin-mediated endocytosis. (Gene Ontology, GO_2001287))
IGF1 (regulation of trophectodermal cell proliferation)
CCAR2, TELO2, TTI1, TTI2 (positive regulation of cell cycle checkpoint; Any process that activates or increases the frequency, rate or extent of cell cycle checkpoint. (Gene Ontology, GO_1901978))
APRT (adenine salvage; Any process that generates adenine, 6-aminopurine, from derivatives of it without de novo synthesis. (Gene Ontology, GO_0006168))
CAMKK2, IRGM, PRKAA1 (CAMKK-AMPK signaling cascade)
GNPDA1, GNPDA2 (glucosamine catabolic process; The chemical reactions and pathways resulting in the breakdown of glucosamine (2-amino-2-deoxyglucopyranose), an aminodeoxysugar that occurs in combined form in chitin. (Gene Ontology, GO_0006043))
SLC18A3, SLC22A1, SLC22A2, SLC44A4 (acetylcholine transport; The directed movement of acetylcholine into, out of or within a cell, or between cells, by means of some agent such as a transporter or pore. Acetylcholine is an acetic acid ester of the organic base choline and functions as a neurotransmitter, released at the synapses of parasympathetic nerves and at neuromuscular junctions. (Gene Ontology, GO_0015870))
UROD (tetrapyrrole catabolic process; The chemical reactions and pathways leading to the breakdown of tetrapyrroles, natural pigments containing four pyrrole rings joined by one-carbon units linking position 2 of one pyrrole ring to position 5 of the next. (Gene Ontology, GO_0033015))
BMP4, CTNNBIP1, NFIB, PHF14, WNT5A (negative regulation of mesenchymal cell proliferation; Any process that decreases the frequency, rate or extent of mesenchymal cell proliferation. A mesenchymal cell is a cell that normally gives rise to other cells that are organized as three-dimensional masses, rather than sheets. (Gene Ontology, GO_0072201))
CELSR2, NOG, TBX18 (neural plate anterior/posterior regionalization; The process that regulates the coordinated growth and differentiation that establishes the non-random anterior-posterior spatial arrangement of the neural plate. (Gene Ontology, GO_0021999))
ASNS (asparagine biosynthetic process; The chemical reactions and pathways resulting in the formation of asparagine, 2-amino-3-carbamoylpropanoic acid. (Gene Ontology, GO_0006529))
SRR (D-serine biosynthetic process; The chemical reactions and pathways resulting in the formation of D-serine, the D-enantiomer of serine, i.e. (2R)-2-amino-3-hydroxypropanoic acid. D-serine is often formed by racemization of L-serine. (Gene Ontology, GO_0070179))
ECE1 (endothelin maturation; The process leading to the attainment of the full functional capacity of endothelin by conversion of Big-endothelin substrate into mature endothelin. (Gene Ontology, GO_0034959))
SLC6A2, SLC6A3, SNCA (catecholamine uptake involved in synaptic transmission; The uptake of catecholamine neurotransmitters by neurons or glial cells. This process leads to inactivation and recycling of neurotransmitters. (Gene Ontology, GO_0051934))
ADCY8, PPP1R9B (cellular response to morphine; Any process that results in a change in state or activity of a cell (in terms of movement, secretion, enzyme production, gene expression, etc.) as a result of a morphine stimulus. Morphine is an opioid alkaloid, isolated from opium, with a complex ring structure. (Gene Ontology, GO_0071315))
FGFR2 (prostate glandular acinus morphogenesis)
MAN1A1, MAN1A2, MAN1C1 (Golgi apparatus mannose trimming)
DKK1, MESP1 (regulation of endodermal cell fate specification; Any process that mediates the specification of a cell into an endoderm cell. (Gene Ontology, GO_0042663))
ATAD1, ATP13A1 (extraction of mislocalized protein from membrane)
